Intrahepatic Cholestasis
Homo sapiens, DisGeNET, curated associations

UMLS: C0008372
Class: Disease or Syndrome

Associated genes (7):
- ABCB11 (ATP binding cassette subfamily B member 11): score 0.50; CTD; 1 papers
- ATP8B1 (ATPase phospholipid transporting 8B1): score 0.48; CTD; 1 papers
- TJP2 (tight junction protein 2): score 0.41; CTD; 1 papers
- AP1S1 (adaptor related protein complex 1 subunit sigma 1): score 0.40; CTD; 1 papers
- EGR1 (early growth response 1): score 0.30; CTD; 2 papers
- MAF (MAF bZIP transcription factor): score 0.30; CTD; 1 papers
- MAFG (MAF bZIP transcription factor G): score 0.30; CTD; 1 papers
